GO term: renal interstitial fibroblast development
Species: Homo sapiens
Database: Gene Ontology annotations
Description: The process whose specific outcome is the progression of a renal interstitial fibroblast over time, from its formation to the mature structure.
Identifier: GO:0072141
Synonyms: kidney interstitial cell development
Parent terms: is a cell development; part of kidney interstitial fibroblast differentiation
Child terms with annotated genes: metanephric interstitial fibroblast development (1)
Aspect: biological process
Evidence codes: IEA electronic annotation

Genes annotated directly (1):
- HES1 (hes family bHLH transcription factor 1): involved in, IEA

Further genes annotated to more specific terms (1):
- OSR1 (odd-skipped related transcription factor 1)
